# Fliedner-Zweier syndrome

Organism: Drosophila melanogaster
Source: Alliance of Genome Resources disease annotations
Evidence codes: IEA electronic annotation

A syndromic intellectual disability characterized by variable manifestations including mild intellectual disability, seizures, behavioral abnormalities, and skeletal and structural anomalies that has material basis in heterozygous mutation in the SCAF4 gene on chromosome 21q22.

Associated genes (1):
- Isha (Insulator su(Hw) mRNA adaptor): implicated via orthology, IEA based on SCAF4 (Hsa)

Identifier: DOID:0070653
Synonyms: FZS; SCAF4-related syndromic intellectual disability
Parent terms: is a autosomal dominant disease; is a syndromic intellectual disability
